Transcription factor: GAT3 (Gat3p)
Organism: Saccharomyces cerevisiae
Source: TFLink, small- and large-scale evidence

Targets (546):
AAD15, AAH1, ABF2, ACO1, ACS2, ADE1, ADE13, ADH2, ADH3, AFT1, AGA2, AGX1, AIM19, AIM33, ALD2, ALD3, ALD4, ALD5, ANR2, APM4, APS3, ARB1, ARC40, ARE2, ARG80,
ARL1, ARO10, ARO9, ARP9, ARR2, ARR3, ASP3-4, ATF1, ATG10, ATG27, ATG33, ATP14, ATP2, ATP20, ATP3, BAR1, BAS1, BCK1, BDF1, BER1, BRL1, BRX1, BTN2, BUD5, BUL1,
BXI1, CAT2, CBF5, CCA1, CDC25, CDC3, CDC5, CDC73, CDS1, CFT2, CHC1, CHS5, CIT1, CIT3, CKB2, CLB3, CLN1, CMD1, COF1, COR1, COS1, COS10, COS3, COS4, COS5,
COS6, COS8, COX12, COX15, COX4, COX5A, COX6, COY1, CPR1, CRP1, CSL4, CST9, CTF19, CTT1, CWC15, CWC23, CWH41, CYC1, CYC3, CYS4, CYT1, DBP2, DBP3, DBP6, DBP8,
DBR1, DDR2, DEF1, DIP2, DIT1, DIT2, DLD1, DML1, DRS1, DYN1, ECM1, ECM13, ECM8, ELO1, ELP3, ENP2, ENT2, ERB1, ERG13, ERO1, ERP2, ERV1, ESBP6, ETT1, EXO5,
FAA4, FAF1, FAR11, FDH1, FOL1, FRE8, FRM2, FRT1, FSH1, FTR1, FYV7, GAD1, GAL10, GAL2, GAS2, GAT3, GCD10, GCD11, GCD6, GCN4, GDH3, GET4, GEX2, GLK1, GPI8,
GPP1, GPP2, GPX1, GRS1, GRX2, GRX5, GSY2, GTT1, GYL1, HAP4, HAS1, HEH2, HFI1, HIM1, HIS3, HIT1, HMLALPHA1, HMLALPHA2, HMRA1, HMRA2, HMT1, HNT1, HO, HOR7, HOT13,
HSC82, HSH49, HSP10, HSP12, HSP26, HSP30, HSP31, HSP32, HSP33, HSP42, HSP82, HXK2, HXT1, HXT10, HXT13, HXT15, HXT5, HXT7, IES2, IGD1, ILV2, IMA1, IMA3, IMD1, INO1,
IPI3, ISF1, IST1, IWR1, IZH3, IZH4, JEN1, KAP95, KGD1, KRE9, KRR1, LDH1, LDS2, LGE1, LRG1, LST8, LYS12, MAG2, MAK5, MATALPHA1, MATALPHA2, MBA1, MED4, MEF1, MET14,
MET6, MF(ALPHA)1, MIC19, MIG3, MIX23, MLF3, MLH2, MLP2, MMP1, MMR1, MMS21, MOB2, MRH1, MRPL15, MRPL23, MRT4, MSB2, MSC3, MSR1, MSS1, MTR4, MUP1, NAF1, NAR1, NAT1,
NAT3, NBA1, NCE103, NCL1, NCP1, NDE2, NDI1, NEJ1, NGL2, NMA1, NMA2, NNF2, NOC3, NOG1, NOP1, NOP13, NOP58, NRG1, NRP1, NSA1, NSE5, NUD1, NUP42, OAC1, OCA2,
ODC1, ODC2, OLE1, OSM1, OST6, OSW2, OYE3, PAU1, PAU10, PAU11, PAU13, PAU14, PAU15, PAU16, PAU17, PAU18, PAU19, PAU3, PAU4, PAU5, PAU6, PAU7, PAU8, PCD1, PCK1,
PDC1, PDR10, PDR17, PER33, PEX27, PGC1, PGM2, PHM7, PHO5, PIR1, PMA1, PMA2, POR1, POR2, PRO1, PRP18, PRT1, PSD1, PSR2, PST1, PTC1, PTC7, PTM1, PUB1, PUT2,
PWP1, QCR10, QDR2, RAD23, RBG2, RDI1, RDS1, RFC2, RFU1, RGI1, RIP1, RKI1, RLI1, RLP24, RNA1, RNP1, RNR3, RNT1, ROK1, ROX1, RPA49, RPB9, RPC34, RPC37, RPF2,
RPL10, RPL11A, RPL11B, RPL12A, RPL13A, RPL13B, RPL15A, RPL15B, RPL16A, RPL16B, RPL18A, RPL20A, RPL24A, RPL24B, RPL2A, RPL2B, RPL35A, RPL37A, RPL39, RPL41B, RPL42B, RPL4A, RPL4B, RPL6A, RPL6B,
RPL7A, RPS11A, RPS11B, RPS15, RPS16A, RPS16B, RPS18A, RPS18B, RPS20, RPS21B, RPS22A, RPS22B, RPS27B, RPS3, RPS30B, RPS4A, RPS4B, RPS6A, RPS7B, RPS9B, RRB1, RRD2, RRP46, RRT8, RSB1,
RTC3, RTG2, RTS3, RXT3, SAM1, SAM2, SAM4, SCJ1, SCS22, SCW11, SCW4, SCY1, SDA1, SDH2, SDO1, SEC12, SEC14, SEC24, SEC28, SEC8, SER1, SET2, SFG1, SFP1, SFT1,
SGA1, SHC1, SIL1, SIM1, SLH1, SLX8, SMB1, SMC4, SNO4, SOL4, SPC98, SPS4, SPT21, SRP68, SSA3, SSA4, SST2, STE11, STE12, STE2, STI1, STP3, SUN4, SVF1, SWI1,
SWT1, SYO1, TAF6, TAO3, TAT2, TBF1, TBS1, TCA17, TDA7, TEM1, TFB2, TFS1, TGL2, THI12, THI13, THI72, TIF34, TIF4631, TIF6, TIM11, TIM21, TIM50, TIM9, TIP1, TIP20,
TKL2, TMA10, TMS1, TOK1, TOM5, TOM70, TOS1, TOS4, TPA1, TPM1, TPM2, TPS2, TRM1, TRM2, TRM44, TRM8, TRP3, TRR1, TRX1, TRX2, TSL1, TUB2, TY5A, TY5B, TYW3,
UFE1, UME1, USV1, UTP13, UTP14, UTP15, UTP21, UTP23, UTP6, UTR2, VMA2, VMA6, VPS54, WHI2, WHI4, WRS1, WTM1, WTM2, XBP1, XKS1, YAE1, YAP1, YCK1, YCS4, YDC1,
YET2, YET3, YGK3, YGP1, YHB1, YME1, YML6, YOP1, YPK2, YPT10, YRF1-1, YRF1-3, YRF1-4, YRF1-5, YRF1-6, YRF1-7, YRO2, YTM1, YVH1, ZPR1, ZWF1
